Organism: Homo sapiens
Source: Probes & Drugs

Targets (4):
- BCL2 (BCL2 apoptosis regulator): biochemical pActivity 4.7
- BCL2L1 (BCL2 like 1): biochemical pActivity 5.94
- CYP2C8 (cytochrome P450 family 2 subfamily C member 8): biochemical pActivity 5.4
- MCL1 (MCL1 apoptosis regulator, BCL2 family member): inhibitor, antagonist; biochemical pActivity 9.7; cellular pActivity 9.77

Compound: AZD-5991
